# oculocutaneous albinism type II

Organism: Homo sapiens
Source: Rat Genome Database disease ontology annotations
Evidence codes: EXP inferred from experiment; IAGP association of genotype and phenotype

An oculocutaneous albinism that has material basis in an autosomal recessive mutation of the OCA2 gene on chromosome 15q12-q13.

Genes annotated directly (3):
- OCA2 (OCA2 melanosomal transmembrane protein): EXP from CTD; IAGP from ClinVar; IAGP from OMIM; 35 more
- MC1R (melanocortin 1 receptor): EXP from CTD; IAGP from OMIM; IAGP from ClinVar PMID:10631149; 10 more
- TYRP1 (tyrosinase related protein 1): IAGP from ClinVar PMID:25741868

Identifier: DOID:0070096
Synonyms: albinism 2; albinism II; Albinoidism; OCA2; OCA2-RELATED CONDITION; oculocutaneous albinism type 2
Parent terms: is a Nonsyndromic Oculocutaneous Albinism
